parathyroid gland development (GO:0060017)
Homo sapiens, miEAA, GO Annotations indirect mature

microRNAs (61):
hsa-let-7b-5p, hsa-let-7c-5p, hsa-let-7d-5p, hsa-let-7f-5p, hsa-let-7g-5p, hsa-miR-101-3p, hsa-miR-1180-3p, hsa-miR-128-3p, hsa-miR-1283, hsa-miR-130a-3p, hsa-miR-1343-3p, hsa-miR-135b-5p, hsa-miR-140-5p, hsa-miR-142-3p, hsa-miR-181a-5p, hsa-miR-181c-5p, hsa-miR-199a-5p, hsa-miR-202-5p, hsa-miR-204-3p, hsa-miR-204-5p, hsa-miR-20a-5p, hsa-miR-216a-3p, hsa-miR-27a-3p, hsa-miR-27b-3p, hsa-miR-3153,
hsa-miR-3156-5p, hsa-miR-3529-5p, hsa-miR-362-5p, hsa-miR-3681-3p, hsa-miR-376c-3p, hsa-miR-379-5p, hsa-miR-3927-3p, hsa-miR-4480, hsa-miR-4511, hsa-miR-4643, hsa-miR-4646-5p, hsa-miR-466, hsa-miR-4668-5p, hsa-miR-4789-3p, hsa-miR-484, hsa-miR-490-3p, hsa-miR-500a-5p, hsa-miR-500b-5p, hsa-miR-548b-3p, hsa-miR-617, hsa-miR-6505-3p, hsa-miR-6733-5p, hsa-miR-6739-5p, hsa-miR-6742-3p, hsa-miR-6783-3p,
hsa-miR-6795-3p, hsa-miR-6826-3p, hsa-miR-6831-5p, hsa-miR-6852-5p, hsa-miR-6887-3p, hsa-miR-6888-3p, hsa-miR-744-5p, hsa-miR-8063, hsa-miR-8083, hsa-miR-939-3p, hsa-miR-98-5p
